PMC6757061-41598 2019 50140 MOESM1 ESM.xlsx-Up PTC-209-Unnamed 5
Homo sapiens, Enrichr library Rummagene signatures

Study: PMC6757061
Set type: gene sets mined from supplementary tables of open-access papers
Resource: https://rummagene.com/

Labelled up (1942):
PECR, ABITRAM, NEDD9, RBM4, MILR1, UGT2B4, CCDC82, RAB3D, LRP8, KAT2B, RPS16, HLA-DRB3, RELB, TNC, PPP1R26, NDUFA13, GPT2, SPNS3, LGR4, MAPK13, GSG1, NYNRIN, VAV1, SYNPO, HDAC11,
CASKIN1, YTHDF3, CT47C1, XPA, SPEF2, LAMA5, SLC51B, COL9A3, ABR, HOMER2, UBL3, FRRS1, SAMD9L, GPR137B, HOXD3, MSH4, PDE2A, YY1, ATP2B4, HLA-DOB, FBXO43, GADD45B, TRIP13, HS3ST3B1, ABCF2-H2BK1,
SPON2, SHLD1, ENDOD1, ELMOD1, C3, IGFBP3, ITIH4, AIM2, MATN2, ADAMTS17, UGT2B7, SNORC, TLR3, TRIML2, IER5L, LRP6, INTS6L, TRPV2, MRPS30, LRG1, SORCS3, PDE8B, CDV3, LEFTY1, C8G,
MYADM, G3BP1, PPP1R12C, PHETA2, SEH1L, MRPS6, AHNAK, ANO7, TSGA10, CT47A1, IL17RE, NES, KCNJ8, PPARG, CHD5, FAM184A, DECR2, COL8A2, GGT3P, PCDHB14, MEAK7, PAFAH1B1, SEMA3A, CDK5R1, MAGED1,
ANXA1, TRAF4, BBS4, IFI44, TSC22D3, UFC1, CEACAM20, NIPSNAP1, APOE, CUL7, RFPL2, ABCA1, TCP10L, CARD6, UNC13B, SAA1, NT5C3A, FBLIM1, GRIP1, TUBB, SLC7A11, ZYG11B, CLIC5, TRANK1, PAN2,
RAB4A, NEURL3, PTGS2, LY96, ZNF709, COL4A5, PLEKHN1, SOCS1, STK32C, SRPRA, TK2, RFPL4A, SHANK3, PPP6R1, HS6ST3, NIPAL1, IL31RA, TBXA2R, APOBEC3F, SLC24A1, CLPB, SNTB2, COL8A1, ETNK1, RUNX1,
BUB1B-PAK6, RASD1, NEK10, DDX60, TMEM127, NPPB, ANKRD11, CCL3L3, KRTAP6-3, SPRING1, FGFR1OP2, PPM1J, UQCC5, BPIFA1, UTP23, C2CD4C, ETS1, NGEF, GSTZ1, FBXL2, CPLX2, ZG16B, TFEC, ARHGAP5, COMTD1,
MARVELD1, SEC23B, THBS2, SLC25A38, LRRC3, OSBPL7, HFE, USP49, B3GNT8, KHDRBS3, PLB1, GGTLC2, NFYA, LYG1, FBXL16, STARD5, MLPH, DQX1, APOBEC3G, AP1G2, SPTLC3, DCLK2, CAV2, BRME1, RNF149,
IFI27L2, ARPP19, MANBA, MYLK, ANXA10, SLC41A3, PIK3CD, NOMO3, OPLAH, LHX9, TP53I13, GALM, TMEM14A, PIAS3, CGNL1, CSRNP2, CST7, HS3ST1, MNS1, SENP1, GBP5, AHCTF1, BCL7B, MAPK1IP1L, CYP3A5,
GRAMD4, PRDM6, ARHGAP21, GPRC5A, ZHX3, PYCR1, ZSWIM7, SMCO4, GGT2P, DCUN1D5, TNFRSF10B, KLHL21, IQCB1, RPL39L, FHL3, CALHM3, PLA2G4C, TRIM36, FGF13, CCDC167, SUPT3H, KRT86, GIT1, SLC43A1, NOMO2,
TENM1, ZNF878, ACOX2, SOD2, ZNF326, OXT, SLC6A9, PPFIBP2, ARRDC4, PLIN2, ZNF503, ASIC1, SUN3, MAFG, DNAH12, GPCPD1, PTX3, ZBTB44, ENHO, TBC1D2B, MPZL2, ST7L, CDKL3, POGLUT3, RAB38,
MSTO1, EBI3, RTL8B, SLCO1B7, TFPI2, FBXL18, VMA21, SVBP, KRT81, TRMO, ARMCX5-GPRASP2, EIF4G3, MUC1, LEPROT, LRRC75B, TULP4, ESCO2, S100A6, MALRD1, HMGCL, PITX2, TAF5L, DENND2A, WFIKKN1, BBS5,
NDRG4, PLEKHG5, STRADB, BTG1, SLC16A5, PERM1, MKS1, GAN, LOXL4, BMP6, CAVIN2, USB1, GUCA1B, PIK3C2B, TNFRSF10C, NRL, JDP2, NMNAT1, SLC9A1, ELMOD3, ADH1B, ARHGEF3, CFHR4, SBSN, NEURL2,
MMACHC, BTBD7, PABPC3, GGTLC1, STC1, ABCE1, RPL37, KLHDC9, PHTF1, FBXO28, PLEKHG4, NUTM2D, ALG10, NXPH4, HLA-DQA1, SLC39A9, RCSD1, F13A1, DKC1, ATXN1, IFI27, CTSV, ARHGAP25, FSIP2, CYB561D1,
CD86, TSC22D2, TNS1, TBCB, ZSCAN12, SDHC, INHBA, PDK4, RHBG, GPR179, GPANK1, SERHL, CYP1A1, PLP1, FIGNL1, RHOQ, HLA-DMA, YRDC, PALM, R3HDM1, SORL1, MAP3K2, FAM124A, TRA2A, NPAT,
CYP4V2, GZF1, APOL2, MR1, GBP1, TLCD1, HEY1, DNAJC22, CBY1, TTC9C, ZMYM6, DYNC2I1, FAM86B2, KCNAB2, TAF8, NIPSNAP3A, GM2A, IKZF2, OXTR, EXOC3L4, CSNK2A2, MASTL, GRIN2D, PIM3, PRDM16,
NICN1, TTLL1, SIAH1, SETD4, NOL10, FBXO25, CBX7, ETNK2, PID1, RAMP1, RBM22, ALAD, ARL9, LOXL1, ORMDL2, PTPN11, YPEL2, SAFB, MRAP2, RPL27A, CCDC97, NUP214, NUTM2B, PYGO1, RNPC3,
ARHGAP42, ALDH3A1, PLEKHA2, NRBP2, VPS9D1, MAN1C1, PCDHB8, FGD3, CCL3L1, NUDT2, CXCR3, MDC1, ZNF322, SERPIND1, YPEL5, PPL, ZC3H12A, CT47A5, ST6GALNAC2, ZCCHC24, KIF3B, CFLAR, NPEPL1, PAWR, CYB5R5,
KAZALD1, DOCK9, RAP1GDS1, RANBP1, METTL16, ASS1, ZDHHC11, OPN3, KRTAP6-1, MOSPD2, PFKFB4, MXI1, RSPH1, TTLL5, APC2, ASPRV1, TBL1Y, HMGN3, PFKFB2, CYS1, IL11RA, E2F5, CLEC18C, NEMP1, ADAMTSL4,
HLA-DQA2, FFAR4, TMEM37, TP53I11, ZSWIM6, PPP1R15A, CORO2A, TSPAN6, MIB1, TOMM20, ALDH4A1, IL7R, NDE1, ARHGAP9, TNFSF13, GADD45G, TDRKH, BET1, GDAP1L1, FOXD3, TIRAP, FOLR1, NLRP7, SLC13A3, HLA-DQB1,
RIMS2, RAPGEF3, FGF1, RAB27B, TIGAR, RAB33A, RHOJ, FAIM, HR, TRAF1, HBA1, DUSP26, TGM2, PPFIA4, SLC1A1, BCAP29, AKR1C3, SERPINB8, EEF2KMT, RALY, FAM24B, STN1, RGS2, RERE, DGLUCY,
KLHL3, NEIL1, CEMIP, RFPL1, ARHGEF4, IFIT1B, APH1B, BDH1, GTF2IRD2, ZGLP1, NUTM2E, ADGRF1, CENPH, FAM133B, PRSS3, MTHFD1L, SMIM1, CENPN, CYTH4, ZNF362, APOBEC3B, CALCR, ZCWPW1, MT1X, PHGDH,
CLEC18B, ADAP1, RRAGC, BCHE, CCDC15, ATRIP, MECP2, KLF12, CAVIN3, GPR19, NOS3, AQP3, CST6, PPM1K, RMI2, PPP2R2D, NUDT3, ELOVL5, FRAS1, TFF2, PLD6, PACSIN1, ECE2, ZFP69, TCEAL5,
YWHAE, ZRANB1, SEMA4F, GBP3, CRABP2, ZNF488, TNFSF4, RPS6KA2, CWC22, CPT2, NPR3, NOG, SPEG, FNIP1, RNF113A, THBD, CEP97, COL13A1, CLDN11, APOBEC3D, SCX, TMSB10, TSPAN8, SDSL, UGT2B10,
PSMC3IP, OTUB2, FKBP4, RPS23, OAZ2, SLCO4A1, CDKN2D, SPINT1, SIRPA, CBFA2T2, SIDT2, KCNK5, CHRM3, SLC25A40, TNFRSF10D, LONRF3, TRNP1, NALCN, CCL18, TESC, MACIR, EHD3, CA12, PCBP2, ECI2,
NCAPH2, ARSG, TMEM71, ITPK1, CPNE1, COL1A1, ENOPH1, COL4A6, GRK6, REC8, COL20A1, TRIQK, HSD3B7, FAM25A, KLF11, MISP, CNBP, AKR1C1, NEK3, SELENBP1, TERF2, CDYL, ADAP2, GAA, RPS27,
TOMM34, VIPR1, ATP6V1D, HLA-DMB, NOD1, GPRC5B, SDHAF4, HLA-DRB5, RIPK4, RRAGD, MBD3, NR6A1, ATF3, FAXDC2, COX19, PCDHGB1, ARHGEF9, GSTM2, FCF1, ZDHHC11B, MMAB, ONECUT2, CASD1, CACNG6, CYB5R4,
ILK, TMEM120B, OSBPL1A, DNAJC8, KLHL27, SRFBP1, FNDC9, HMBOX1, ATP6V0A4, RIOK2, AGR2, RMND5A, POLR2D, CSTF2, NANOS2, GJA1, RECK, PGGHG, LTK, ZBTB3, VAMP5, GTF2I, MYCL, FAM149A, NRG2,
ST8SIA4, CFD, ABCC6, IL1R1, UBE3A, METTL4, RFPL4AL1, HYCC2, RTN3, MORC4, GPATCH2L, ADTRP, ZBTB1, RSAD2, LCA5, COG1, SLC37A2, KIAA1217, DR1, APOBEC3H, PLTP, ZKSCAN7, SLC16A6, BTG2, PDE9A,
MYZAP, HSPA5, NONO, GCFC2, BLZF1, SYT17, ALPI, PTPN14, MAGEC2, HBE1, USP30, FZD5, DNAJA2, APLP1, ACVRL1, CPS1, MAP1LC3B, KLF10, GPR85, LEF1, CXCL10, FIS1, TFPI, PSMC4, ARRB2,
ERBB3, AKAP12, HIP1R, IGFBP1, KCNN4, NOTCH4, WDR53, DLX1, SLC7A1, CAMLG, DNAJB6, FAM25C, DNAJC6, DHRS2, KREMEN1, S100A3, CTNNAL1, HLA-DRB1, HAS2, BRIP1, RFPL3, SPOCD1, EIF3F, FNDC4, RNF141,
ALPP, ZNF646, CCDC66, TRIM11, SLC16A2, DESI2, NOXA1, ATP9A, HPDL, ADCY3, ATP2B1, ASNS, LAMC2, TSTD3P, DHCR24, PRSS3P2, SUSD5, CTSC, PAIP2B, GSTK1, CILK1, TMEM120A, NDUFC2, IPO13, CAVIN4,
CT47A2, CYB5R2, PKDCC, UBASH3B, MTX3, APOM, GYG1, KANK3, IL11, ZNF267, PDE7B, RND3, RIGI, POC5, IL1B, COQ10B, HOXB5, PC, RPS24, CT47A10, SRGAP2, EAF2, SMAP1, MMP24, IRX3,
KRT15, PTCD3, ZBTB34, IFIT2, TET1, ZNF136, RAB30, ELL, DENND3, MAX, FAM20C, OTX1, CRLF1, PTPRS, MAFB, RGL3, GRB10, CSF1R, SIGLEC15, GPRIN2, OASL, MYLK2, R3HCC1L, S100A11, NECAB3,
SETD5, RAB10, RPS6KC1, SLC31A2, FN3KRP, RASGRF1, RDM1, IFITM10, ZNF852, LBH, ASTN1, H2AX, ERCC4, LCN2, IRS2, HES5, OR5L2, FOXRED2, CGAS, HUS1B, PAQR3, CYP2S1, NIT1, RPS26P11, PDCD6,
GARIN5A, B3GNT7, FLOT1, OPA3, SLC38A1, SCMH1, DUSP5, ABHD17B, CADM1, CERS6, CCDC30, SNX17, ADM2, NRSN2, ITGB4, GPAM, NBL1, FEZ2, NR1D2, IP6K2, DNMT3B, CDHR3, TRAPPC12, PLA2G4A, ESS2,
LYPD1, PRR22, STAU2, UTP15, GPER1, RGS16, GPR20, OSBPL2, CACNG7, CEP120, BRD2, FA2H, BCL6, OXCT1, GHITM, DIPK2A, GP1BB, RARRES2, TGFA, FBXO2, ACTA1, PDE1C, PIP4P2, LUC7L, RNF180,
GTF2IRD2B, SLC49A4, RBL2, NTF3, FAM107B, NUP93, SAMD4A, DNPEP, SLC14A1, MID2, WASHC2A, SP4, ELF3, CTSZ, GRPEL1, MAMLD1, TMEM62, CHST6, BIRC8, SCARF1, FAM114A1, CT47A11, UPF1, CT47A4, ORMDL1,
TNS3, DDX6, PIERCE1, SHMT2, OSGEPL1, SERPINB6, TMBIM6, AKR1B10, MSANTD3-TMEFF1, UGT2B28, WASHC2C, DPF3, ING3, FAM168B, GFPT1, PCDH1, SLC10A3, SRPX2, MMP9, ZNF174, COPZ1, HUS1, B4GALNT1, NINJ2, ABLIM2,
WDR91, PHF5A, PIBF1, FCRL1, MTSS1, SLC25A29, GGT1, VPS37C, HROB, PGAP1, LXN, DMBT1, EIF4ENIF1, UBE2W, ALDH1A3, CCBE1, GPC2, FANK1, HACD1, RIMS3, SAT1, GSTM4, LCMT1, PTPRF, RAP2C,
KRTAP19-1, CENATAC, SLC35E1, ZNF703, BCL2L12, CHAC1, CIDEC, RAD54B, ZCCHC14, COLGALT2, RAI1, HEATR5A, ATP10A, MYO18A, ANGPT1, RAB42, PTK6, LDAH, ARMC5, CHPF, GLS, KLF7, ZNF569, PDZK1IP1, NLRP1,
CCDC28B, SPC24, KDELR3, GNPNAT1, CRLF2, PIGT, TPBG, INO80B, CHD4, CLEC11A, DCTN3, EXOSC7, RUMY1, TTC9B, THAP12, CXCL16, CSF3, SEC14L4, PLAU, FAM24A, FAM234B, CABLES1, FBXO44, PHC1, CT47A3,
PSAT1, ATF5, AP1M2, NSMCE1, COL7A1, TXNDC5, WNK4, SACK1A, RORB, RBM25, GATA6, MANBAL, IL10RB, AFP, IFIT3, CMTR2, ETV1, MDGA1, RTP4, CEBPZOS, HCLS1, EID2B, PDE11A, UBE2D3, CREBRF,
LRRC2, SRSF1, COX11, SNAI1, WWP2, TMEM163, ATXN10, TMEM154, RNF217, PPARGC1B, COL9A2, ANKRD37, HDX, CRYBB2, MT2A, DCLK1, PHF7, CLEC18A, MIS12, STXBP5, TSPAN12, BEX3, LHPP, LMO7, SNRNP48,
ATP6V0A1, CHRNA10, S100A13, SWAP70, NADSYN1, FAM120B, SPEN, AARD, OLFML2A, SNX8, GCOM1, BRSK2, RTL8A, FBXW4, SLC25A33, DAZAP2, ANKEF1, RPL17, LCOR, CCDC93, MGAT4A, GRB14, AGL, TNFSF15, TMEM87B,
ZFYVE28, CIITA, IL13RA2, SHTN1, RPS26, MBOAT1, CCDC157, GADD45A, COL18A1, SAMD8, CHST5, HNRNPLL, SCAF11, CERCAM, IZUMO4, USP31, RAB37, FAM133A, PARP3, KIF3C, KLK1, ALAS1, TMEM79, KLHDC4, FGFR3,
DDX41, VWA1, MCAM, COL5A2, GAS2L3, CHCHD10, LZTS1, TPP1, FLYWCH1, SLX9, SAA2, PANK3, CMTR1, PMS1, ARG2, YIPF6, API5, TRIB3, RUMY4, PLXND1, AOPEP, GREM2, PLAC8L1, BPNT2, LAMA4,
B2M, CCDC154, NGFR, SPDEF, S1PR3, CCND2, MTR, PDLIM7, FAM91A1, CCNL1, RASSF4, DNAAF19, IGF2, SPTBN1, RFLNB, GPR155, FAH, BORCS7, JMY, CT47A7, BRCA2, BICC1, PI16, MYL6, EEF1A2,
HSPA1B, ANKRD35, ZNF580, PDE4DIP, SERPINA1, PKP3, MMP3, TMEM139, RBM41, CCR7, TMEM61, CSGALNACT2, ATOH8, PDE4D, SLC7A5, SDHA, IDE, QTRT2, TMEM209, PELI2, EPB41L1, COASY, RHEBL1, PITPNA, METRN,
SYNC, RNF220, SNCG, UGT2B15, ZNF706, EVL, RNF182, CD24, SAXO6, YARS2, SRSF6, RAD51B, ST6GALNAC3, DALRD3, MSRB3, MITD1, PBX3, C2CD2L, CSF2, NT5DC1, TFAM, NOP53, TNFRSF10A, EGLN3, SARDH,
GMCL2, ACYP2, JUP, UPK3A, SYT15, DRC8, GGCT, HLA-DQB2, IL6, TSTD2, DCTN1, PTPN4, FAM220A, PRPF40B, GALNT5, SGO1, ICAM4, IER5, CDKN2AIP, SPRY1, RASL11A, N4BP2L2, UBE2B, ZCCHC2, BST1,
FAM25G, GNG11, S100A2, VLDLR, PAPPA, CHRFAM7A, SYCE2, CD22, FBXO36, NUTM2A, CCL2, ANKHD1, IGFBP4, SLCO1B3, PRKCZ, INSIG1, ACCS, SUDS3, RCHY1, TSNAX, YPEL1, THEM4, FCGBP, S100A16, ARHGEF5,
SUSD2, ADGRV1, PWP1, CDA, ING4, GPR162, PCSK9, TMEM98, MALL, ZNF333, MX2, PDIK1L, CBR4, MRPS33, ARMH4, RUMY3, ADM, PIGW, IDH3G, NTSR1, CSPG4, MTMR4, SAP25, IGFBP2, NUF2,
PIGS, NDUFV3, SERHL2, AKAP8L, RPS29, D2HGDH, CUL3, STMN3, ZNF670, CASP6, ZC3HAV1, CT47A6, CTPS2, TKFC, LACC1, COL6A1, GRK4, HLA-DRB4, RETSAT, NRP2, SERINC5, CT47B1, IL23A, DNAAF2, MAP1LC3B2,
DHRS1, NUPR1, RECQL5, LONRF2, KCTD1, BTC, RGS5, ITPRIP, ZNF575, ADAMTS6, PON3, ELAC1, OLFML2B, DYNLT1, MSI2, INHBB, ARSI, ADRA1B, EHD2, VWA8, TOB2, SLC25A19, C1R, PTBP2, SIPA1L2,
CRYZ, ATF7IP, CLCF1, LSM3, EXOC7, RAP1GAP, SLC44A1, SNCB, NUTM2F, CCNB1IP1, AKR1C2, LZTFL1, RHOBTB1, ASB2, LSM4, METTL22, NIFK, HOXD1, TMEM242, ERICH2, PPFIA3, RPL28, ARC, NIPSNAP3B, PHYH,
HTRA1, KCNJ14, PCBP4, PAOX, NSFL1C, ZNF593, GCC2, EIF4A2, CCNL2, SALL2, NOL4L, PYGB, FRMD3, UTRN, NUFIP2, DOK3, NMT1, SRD5A3, ZNF652, WFS1, PADI1, MTMR7, CELSR1, STK26, CD177,
CFH, KRT7, SZRD1, NFE2, HAUS2, SKA2, CHM, SPACA6, RSL24D1, DHX33, VAC14, SH3YL1, SGPL1, CCL20, CPA4, HOXC4, SLC39A8, CT47A9, PBX1, CHIC2, ENTPD3, COCH, PGM5, TBCCD1, AQP1,
KLHL14, ZNF800, PLCB2, SLC25A25, ZMYM3, BCL2L11, WDR62, QTMAN, FOXRED1, PLOD1, PLPP6, ZNF124, UACA, OR5L1, SDC3, NDFIP1, ZNF644, OGDHL, KYAT1, PLAT, TTC23, SNX16, CLEC3B, FKBP1B, P2RY2,
DENND2B, ACOT8, TMEFF1, TPRN, ANKRD10, SLC1A4, GLYCTK, ALDH5A1, TASOR, KRT8, MAPK1, NLRP2, HMGB2, ALPG, RAD51, PDLIM4, IFT81, ARHGAP40, HYI, RBBP4, TBC1D12, CTSL, NDUFA10, GPRASP2, ENPP1,
SSX2IP, IKBKE, MTHFD2, MVB12B, UCN2, CUZD1, PTGFR, SLC2A10, CABYR, SYT15B, DNHD1, UPF3B, PPM1E, FTL, SHC3, S100A4, MICOS10-NBL1, ACVR2B, USP21, NIM1K, INTS4, NDUFC2-KCTD14, WNT7B, ABCF2, CCDC47,
PLSCR1, PCDHB13, PAG1, ARL5B, APOLD1, PIGB, GGTLC3, TESMIN, SUOX, CARD19, DYNC1H1, GASK1A, SLC1A7, IGFBP6, DSPP, THUMPD1, ARFGEF3, DCDC2B, UBE3B, NUDT18, METTL17, TBL1X, LIMS2, KRT18, SYF2,
AKR1C4, ZBTB6, TNS4, MATN3, POLR2M, CCL3, CD70, CENPI, TMC5, CLPSL2, TSN, IFI27L1, IFT122, HSD17B7, SUV39H1, PCDHB16, CNOT12, SHPK, PIR, ATP7B, TCF12, RNF112, SFXN3, PRSS2, ITGB2,
ABL2, CAPS2, RPL21, CNST, UGT2B11, MYOM2, ADGRG1, BID, SPCS1, EDN2, SELENOS, DET1, FIG4, SIK2, MAP3K8, LSR, CYP3A43, TMEM88, CPNE2, SEMA3B, OSBPL8, RAC3, SLC22A15, RTL3, DSG2,
REPS2, CEP250, PABPC1, RGP1, SMC1A, LZTS3, SNX30, NPHP1, CT47A12, AHNAK2, SUFU, SLC30A3, KIF1B, OOEP, RSBN1, CRTC3, FBH1, PLEKHA7, RBM45, ZNF512B, SH2D1B, DCK, ZBTB10, SERF2, RUMY2,
FAM86B1, HKDC1, FBLN1, ADH1C, RDH10, LCP1, ATL2, SYNE3, KDM7A, FBXL17, ACKR5, KCNE5, ENKUR, ICA1, FOXO4, SEMA6B, CHRNA7, U2AF1L4, SLC43A2, FLOT2, SLC6A16, NCMAP, CDK17, KRT19, LDHD,
ACTA2, HBA2, VSIR, DNMT3A, PF4V1, ANXA8, RTL8C, ID1, COG7, LSM12, OBSL1, BCL2, HDAC8, FUT1, SLC25A41, PRSS1, PHLDB3, PNO1, ANK1, BLOC1S5, INIP, ENTPD8, PEX11A, TEP1, TUFT1,
DNER, ZFAND5, THOC5, TFB2M, MORN1, STRBP, RASAL2, BRD4, FCRL2, DRD5, ITFG2, CTNNBL1, INKA2, HIVEP3, JAZF1, FBXL22, TRIM7, CHIC1, RRAGB, IGF2BP3, CCNG2, MPP4, B3GNT4, HORMAD1, NPM2,
CMKLR1, PAX9, APOL1, CSF1, SART1, TIMM44, RASIP1, H1-10, YAF2, PTGES, ITPKB, EPC1, WFDC2, MAP2K6, FBLN5, TMEM171, PRSS22, KLHL11, PPP1R10, NUDT17, SOST, DNAJB9, HSF2, AP3M2, H2AC4,
TRIM63, PRRT2, ODC1, NUP58, SMARCA1, PER2, IQCC, DDIT4, NAA30, SLC29A3, SKA3, SPTBN2, MAPK9, RETREG1, PRTN3, ERC2, ABCC3, TRIM3, JCAD, FBXO10, TMEM45A, CYBRD1, NAGK, HDAC2, VSIG1,
LRRC34, XIAP, BCR, LY6D, ADH1A, NOSTRIN, DNAH14, FAM221A, KRTAP6-2, ABAT, TMEM121, SCG5, MYO1F, CCN1, TIMP3, PECAM1, ADCY7, SLC25A34, FAM220BP, CLIC3, ZNF280C, EML1, TNRC6C, P2RY6, FBXL20,
TBL2, DNAH2, AGPS, OSBPL5, ABCD4, VSX1, NRG1, XDH, NUDCD1, FUNDC2, DZIP1, IFIT1, BANK1, AP1S3, NMRAL1, CTH, RBM15, CT47A8, PTPRR, SLC3A2, UBAP1L, PDE4B, UHRF1, PDSS2, EPS8L2,
ATP13A3, PIM1, SLCO1B1, PMAIP1, TMEM91, SERTAD4, DMTN, ANXA8L1, AKR1B15, PF4, SH3TC2, TRIM14, TXNIP, RHBDL2, MID1IP1, WIPF2, IQCE, AMDHD1, PCYT2, KRT83, IL18, PPAT, CCDC186, ADGRG2, HEG1,
RPA1, FARS2, LSMEM1, ENTPD7, SERPINB1, GMCL1, SERPINB9, PSPC1, TLCD5, CISD2, HBS1L, GCH1, DERPC, MTURN, RAB11FIP2, KRR1, NR4A3, CDC73, PRKCE, RPS6KA5, ZNRF2, GPSM1, RBM3, CHST2, ATF7IP2,
CNOT6L, B9D1, CREB5, TMEM68, IL4I1, PAK6, STX3, DENND11, TIGD3, EFEMP1, SCAI, MRPL17, TMEM123, SPINK1, H2AC8, PRKAA2, UBE2E3, RPRML, XBP1, LMO2, ADAMTS1, KLHL4, P3H2, FBXL14, ANXA6,
CFHR3, MICAL1, KLF8, RPS6KA4, HHIP, NRK, PURB, CCDC85B, ERBB2, HCAR1, F2, RBM47, PLCE1, PRPF8, PSD4, FAM110A, PITPNM3, STARD4, LFNG, PYROXD2, ST7, IL9R, DENND2D, NUTM2G, MX1,
ANKHD1-EIF4EBP3, POMP, ALG10B, NUDT21, PTAR1, AOC3, RAB26, IMP4, MOV10, SLC4A4, ELL2, ARRDC3, MST1R, NDRG1, MUC5AC, ACSS1, ANAPC16, TPRA1, HSD17B4, PPP1R3G, RSKR, CFAP70, SHANK2, CHTF8, GPC1,
GBP2, FMOD, PNPLA3, ADAM11, LRRC61, MYCLP1, NOMO1, PIAS4, FOXQ1, IDH3B, UGT2B17, IQGAP3, SLC4A3, DTL, CCDC149, KYNU, AIMP1
